Organism: Bos taurus
Source: Gene Ontology annotations
Aspect: molecular function
Evidence codes: IEA electronic annotation; ISS sequence or structural similarity

Genes annotated directly (3):
- ADRB1 (adrenoceptor beta 1): enables, IEA
- ADRB2 (adrenoceptor beta 2): enables, IEA
- ADRB3 (adrenoceptor beta 3): enables, IEA; ISS

Further genes annotated to more specific terms (1):
GPR88

GO term: beta-adrenergic receptor activity
Combining with epinephrine or norepinephrine to initiate a change in cell activity via activation of a G protein, with pharmacological characteristics of beta-adrenergic receptors; the activity involves transmitting the signal to the Gs alpha subunit of a heterotrimeric G protein.
Identifier: GO:0004939
Synonyms: beta adrenoceptor
Parent terms: is a adrenergic receptor activity
Child terms with annotated genes: beta1-adrenergic receptor activity (1); beta2-adrenergic receptor activity (2); beta3-adrenergic receptor activity (1)
